Gene list: B cells
Species: Homo sapiens
Database: ImSig immune signatures

Genes (58):
- CD72 (CD72 molecule)
- SNX22 (sorting nexin 22)
- NIBAN3 (niban apoptosis regulator 3)
- CCR6 (C-C motif chemokine receptor 6)
- EBF1 (EBF transcription factor 1)
- IGHV5-78 (immunoglobulin heavy variable 5-78 (pseudogene))
- MACROD2 (mono-ADP ribosylhydrolase 2)
- QRSL1 (glutaminyl-tRNA amidotransferase subunit QRSL1)
- CD180 (CD180 molecule)
- FCRL1 (Fc receptor like 1)
- E2F5 (E2F transcription factor 5)
- TCL1A (TCL1 family AKT coactivator A)
- LOC100507616
- PAX5 (paired box 5)
- CD79B (CD79b molecule)
- STAP1 (signal transducing adaptor family member 1)
- BCL11A (BCL11 transcription factor A)
- PCDH9 (protocadherin 9)
- LY9 (lymphocyte antigen 9)
- AFF3 (ALF transcription elongation factor 3)
- NT5E (5'-nucleotidase ecto)
- STRBP (spermatid perinuclear RNA binding protein)
- SPIB (Spi-B transcription factor)
- P2RX5 (purinergic receptor P2X 5)
- TLR10 (toll like receptor 10)
- FCRL2 (Fc receptor like 2)
- CDCA7L (cell division cycle associated 7 like)
- FCRL3 (Fc receptor like 3)
- S1PR4 (sphingosine-1-phosphate receptor 4)
- CD22 (CD22 molecule)
- TCF4 (transcription factor 4)
- ABCB4 (ATP binding cassette subfamily B member 4)
- OSBPL10 (oxysterol binding protein like 10)
- FCRLA (Fc receptor like A)
- FCRL5 (Fc receptor like 5)
- MS4A1 (membrane spanning 4-domains A1)
- HLA-DOB (major histocompatibility complex, class II, DO beta)
- KLHL14 (kelch like family member 14)
- FAM30A (family with sequence similarity 30 member A)
- CD19 (CD19 molecule)
- POU2F2 (POU class 2 homeobox 2)
- VPREB3 (V-set pre-B cell surrogate light chain 3)
- GNG7 (G protein subunit gamma 7)
- CD79A (CD79a molecule)
- CD200 (CD200 molecule)
- PNOC (prepronociceptin)
- BANK1 (B cell scaffold protein with ankyrin repeats 1)
- BLK (BLK proto-oncogene, Src family tyrosine kinase)
- ADAM28 (ADAM metallopeptidase domain 28)
- RAB30 (RAB30, member RAS oncogene family)
- CD37 (CD37 molecule)
- PTPRK (protein tyrosine phosphatase receptor type K)
- RALGPS2 (Ral GEF with PH domain and SH3 binding motif 2)
- TSPAN13 (tetraspanin 13)
- BTLA (B and T lymphocyte associated)
- SNX29P1 (sorting nexin 29 pseudogene 1)
- CR2 (complement C3d receptor 2)
- LINC00926 (long independently transcribed non-coding RNA 926)
